Transcription factor: OVOL1 (ovo like transcriptional repressor 1)
Species: Homo sapiens
Database: ChEA3 tissue library, osteoblast
Content: genes co-expressed with the factor in samples of this tissue

Co-expressed genes (300):
RP11-146E23.2, IGFBP5, MLXIPL, FGF7, TNRC6C, ADCY2, SLC35G2, ZNF503, FRG2FP, GPR20, FMOD, RP13-346H10.2, NANOS1, CHRD, OLFML2A, CH507-152C13.3, BAGE5, RP11-694I15.7, RP1-49C23.1, ALDH3A2, ST6GALNAC2, AOC2, DOK6, SEPTIN10P1, DUSP6,
SYBU, ZNF501, PDCL3P4, SAMD11, RP11-779O18.2, FGF9, TSSK3, PRTN3, CROCCP4, MRPL42P2, CCDC160, IGF1, THBD, GPR37, ZCWPW1, TCP10L, JAKMIP3, ZNF204P, OR10D1P, MYO5B, MMP3, ANO2, AC112198.1, SLC9A3P3, RP11-96C23.11,
ECRG4, ENDOV, ZNF540, TUBB8P11, ID2, MYRFL, ZDHHC1, NEXMIF, ACOT12, CTSD, MT1G, ZMIZ1, RADIL, MRPS31P2, LEPR, KLHDC9, AOC3, ENTPD8, SLC35G1, RPS24P13, SLITRK6, PRR9, DCN, C9orf50, UROC1,
ODF1, GABARAPL1, COL14A1, FGF18, GMNC, PTN, RPL13AP3, SETD6, HLF, HCG4P8, PTGS2, GCLM, ZNF302, FLRT2, VWA5A, ASCL1, CNKSR1, LAMP5, MRFAP1L1, TLL2, ING2, PEBP4, HDAC4, TMEM184A, SEMA3F,
AC132008.1, BOC, RP11-132A1.6, PLXNA4, COQ8B, TINAG, FOXC1, DCST2, SLC47A2, WHRN, KIAA0319, SGK2, GNAL, C1orf216, HSPA1B, CYBRD1, STRCP1, FZD8, TOB1, CAMK2N1, KRT87P, SEMA3B, PAX1, XAGE5, IGFBP4,
ABCC1, RPSAP32, SNX21, CYP4X1, FNDC1, NXF5, EIF4EBP3, GRIK1, SPRY2, GFAP, PTH1R, CCL20, THPO, SERPINI1, ABCC2, BICD1P1, TUBBP6, JUN, CDADC1, RPS19P1, PRSS57, BMP2, CEP68, INSRR, MKX,
NPNT, ATP1A2, KRT86, RP11-463M16.5, RPS14P8, SST, RPL7L1P12, GPC3, CEACAMP5, CHMP1B, FGF10, OMD, MEP1B, PTH2, NTRK2, ZDHHC14, RPL18AP15, RSPO2, TGM5, ALDH3A1, LRRN4CL, PPIAP7, KRTAP13-4, EPX, JPH3,
KAT8, DNAJA4, TNNC2, MT1H, TNXB, FAM110B, SLC2A12, CXCL16, FAM90A24, LTBP4, LSMEM2, PLPP3, PLA2G12B, WRAP73, CTB-16J4.1, RPL5P5, CPZ, HSPA1A, SERP2, FEZ1, RASD1, FCGRT, EPHX1, RFX2, RPSAP44,
OPN1MW2, ACP3, POU6F1, NTRK1, ALX3, GTF2IRD2B, RPS7P14, RP11-308D16.1, NDUFAF4P2, PHF24, CNTNAP4, OR9N1P, RP11-410C4.1, DPPA2, AK1, AKR1C7P, YJU2B, WNT4, SERPINA6, CNNM4, UNKL, TSPAN11, AC231657.1, AC017104.4, FXYD1,
ARID3C, TDRD6, S100P, PCSK2, AC017083.2, ARRDC2, RP11-552F3.12, HSPA7, ZC3H12B, RPSAP74, FAM13C, RP11-719C20.1, PDZD4, HSPA6, KRT8P23, RP11-83M16.3, BMS1P3, RPS3AP15, AC016831.5, AK4P6, OR4P1P, RP11-1094M14.1, RP11-266I3.8, RP11-3J11.1, RP11-497J7.1,
RP11-640A1.4, RPL39P33, NEU4, BRIX1P1, KRTAP4-2, PSKH2, RP11-21G20.4, TNFSF13, SAXO4, RPL7P50, SMOX, PLIN1, PCDH12, SLC30A1, MPPE1, NPHP1, C11orf52, KRTAP9-12P, RP11-349G13.2, TNS4, ADAMTSL5, POTEJ, GFOD3P, C10orf71, RP11-435I10.4,
DUTP5, NMB, GASK1A, AC002075.3, SULF2, ALKAL2, AC055876.1, RP11-756A22.7, EEF1A1P8, ANK2, CTD-2105E13.6, AKR1C1, RP11-613M5.1, SSU72P6, OBP2A, LDLRAD4, CBLN2, SCNN1D, PRRT2, CHPT1, CTA-313A17.5, COL4A3, NPR3, F7, AMACR
